# sensitive to tea tree oil

Organism: Schizosaccharomyces pombe
Source: PomBase single-locus phenotype annotations

A phenotype observed in the vegetative growth phase of the life cycle in which cells show increased sensitivity to tea tree oil. Cells stop growing (and may die) at a concentration of tea tree oil that allows wild type cells to grow.

Genes whose perturbation gives this phenotype (139):
- cti1 (Cut3-interacting exosome subunit Cti1): cti1delta (deletion, cell growth assay) PMID:37787768
- tan1 (tRNA acetyltransferase): tan1delta (deletion, cell growth assay) PMID:37787768
- toe1 (protein toe1): toe1delta (deletion, cell growth assay) PMID:37787768
- tac1 (cytochrome C oxidase subunit I translational activator): tac1delta (deletion, cell growth assay) PMID:37787768
- chp2 (heterochromatin (HP1) family chromodomain protein Chp2): chp2delta (deletion, cell growth assay) PMID:37787768
- csc1 (FHA domain-containing protein): csc1delta (deletion, cell growth assay) PMID:37787768
- ccq1 (shelterin complex HEAT repeat subunit Ccq1): ccq1delta (deletion, cell growth assay) PMID:37787768
- omh1 (Golgi alpha-1,2-mannosyltransferase Omh1): omh1delta (deletion, cell growth assay) PMID:37787768
- oca8 (cytochrome b5): oca8delta (deletion, cell growth assay) PMID:37787768
- paf1 (RNA polymerase II-associated Paf1 complex protein): paf1delta (deletion, cell growth assay) PMID:37787768
- rsc1 (RSC complex bromodomain subunit Rsc1): rsc1delta (deletion, cell growth assay) PMID:37787768
- nht1 (Ino80 complex HMG box subunit Nht1): nht1delta (deletion, cell growth assay) PMID:37787768
- SPOM_SPCC594.02C (uncharacterized protein): SPCC594.02cdelta (deletion, cell growth assay) PMID:37787768
- rcr1 (protein Rcr1): rcr1delta (deletion, cell growth assay) PMID:37787768
- edc3 (mRNA-decapping enhancer Edc3): edc3delta (deletion, cell growth assay) PMID:37787768
- rqh1 (RecQ type DNA helicase Rqh1): rqh1delta (deletion, cell growth assay) PMID:37787768
- gst2 (glutathione S-transferase Gst2): gst2delta (deletion, cell growth assay) PMID:37787768
- rpl702 (60S ribosomal protein L7b): rpl702delta (deletion, cell growth assay) PMID:37787768
- rpa12 (DNA-directed RNA polymerase I core subunit Rpa12): rpa12delta (deletion, cell growth assay) PMID:37787768
- arg4 (arginine specific carbamoyl-phosphate synthase Arg4): arg4delta (deletion, cell growth assay) PMID:37787768
- brl2 (histone H2B-K119 ubiquitin ligase complex (HULC) subunit, ubiquitin-protein ligase E3 Brl2): brl2delta (deletion, cell growth assay) PMID:37787768
- SPOM_SPBC17A3.05C (J domain-containing protein): SPBC17A3.05cdelta (deletion, cell growth assay) PMID:37787768
- dri1 (RNA-binding protein involved in heterochromatin assembly Dri1): dri1delta (deletion, cell growth assay) PMID:37787768
- nrl1 (NRDE-2 family protein): nrl1delta (deletion, cell growth assay) PMID:37787768
- rpl2002 (60S ribosomal protein eL20): rpl2002delta (deletion, cell growth assay) PMID:37787768
- tpp1 (trehalose-6-phosphate phosphatase Tpp1): tpp1delta (deletion, cell growth assay) PMID:34984977
- scs7 (sphingolipid alpha-hydroxylase): scs7delta (deletion, cell growth assay) PMID:37787768
- ski3 (Ski complex TPR repeat subunit Ski3): ski3delta (deletion, cell growth assay) PMID:37787768
- dbl2 (DNA recombination protein Dbl2): dbl2delta (deletion, cell growth assay) PMID:37787768
- npr2 (Npr2/3 complex subunit Npr2): npr2delta (deletion, cell growth assay) PMID:37787768
- dnf2 (phospholipid-transporting ATPase): dnf2delta (deletion, cell growth assay) PMID:37787768
- gtr1 (Gtr1/RagA G protein Gtr1): gtr1delta (deletion, cell growth assay) PMID:37787768
- fyv4 (mitochondrial 37S ribosomal protein mS41): fyv4delta (deletion, cell growth assay) PMID:37787768
- pom2 (DYRK family protein kinase Pom2): pom2delta (deletion, cell growth assay) PMID:37787768
- rad55 (DNA recombination mediator, RecA family ATPase Rad55/Rhp55): rad55delta (deletion, cell growth assay) PMID:37787768
- nab2 (poly(A)-binding protein Nab2): nab2delta (deletion, cell growth assay) PMID:37787768
- pmd1 (leptomycin transmembrane transporter Pmd1): pmd1delta (deletion, cell growth assay) PMID:37787768
- cap1 (adenylyl cyclase-associated protein Cap1): cap1delta (deletion, cell growth assay) PMID:37787768
- sck2 (serine/threonine protein kinase S6K family Sck2): sck2delta (deletion, cell growth assay) PMID:34984977
- ssr3 (SWI/SNF and RSC complex subunit Ssr3): ssr3delta (deletion, cell growth assay) PMID:37787768
- atp11 (F1-ATPase chaperone Atp11): atp11delta (deletion, cell growth assay) PMID:37787768
- qcr8 (ubiquinol--cytochrome-c reductase subunit Qcr8): qcr8delta (deletion, cell growth assay) PMID:37787768
- grx5 (monothiol glutaredoxin Grx5): grx5delta (deletion, cell growth assay) PMID:37787768
- sks2 (ribosome-associated molecular chaperone Sks2): sks2delta (deletion, cell growth assay) PMID:37787768
- SPOM_SPCC1494.08C (uncharacterized protein): SPCC1494.08cdelta (deletion, cell growth assay) PMID:34984977
- cyc1 (cytochrome c): cyc1delta (deletion, cell growth assay) PMID:37787768
- mga2 (IPT/TIG ankyrin repeat-containing transcription regulator): mga2delta (deletion, cell growth assay) PMID:37787768
- igo1 (serine/threonine protein phosphatase inhibitor Igo1): igo1delta (deletion, cell growth assay) PMID:37787768
- pnk1 (DNA kinase/phosphatase Pnk1): pnk1delta (deletion, cell growth assay) PMID:37787768
- SPOM_SPAC186.07C (hydroxyacid dehydrogenase): SPAC186.07cdelta (deletion, cell growth assay) PMID:37787768
- rps1002 (40S ribosomal protein eS10): rps1002delta (deletion, cell growth assay) PMID:37787768
- ogm4 (ER membrane O-mannosyltransferase Ogm4): ogm4delta (deletion, cell growth assay) PMID:37787768
- cph1 (Clr6 histone deacetylase-associated PHD protein-1 Cph1): cph1delta (deletion, cell growth assay) PMID:37787768
- vps66 (acyltransferase): vps66delta (deletion, cell growth assay) PMID:37787768
- ckk2 (calcium/calmodulin-dependent (CaMKK) protein kinase kinase Ckk2/Ppk34): ckk2delta (deletion, cell growth assay) PMID:37787768
- res2 (MBF transcription factor complex subunit Res2): res2delta (deletion, cell growth assay) PMID:37787768
- tef101 (translation elongation factor EF-1 alpha Ef1a-a): tef101delta (deletion, cell growth assay) PMID:37787768
- red1 (protein Red1): red1delta (deletion, cell growth assay) PMID:37787768
- hap2 (Ino80 complex subunit): hap2delta (deletion, cell growth assay) PMID:37787768
- ctu2 (cytosolic thiouridylase subunit Ctu2): ctu2delta (deletion, cell growth assay) PMID:37787768
- ivn1 (aminophospholipid translocase regulatory protein Ivn1): ivn1delta (deletion, cell growth assay) PMID:37787768
- sod2 (manganese superoxide dismutase): sod2delta (deletion, cell growth assay) PMID:37787768
- dsc1 (ubiquitin-protein ligase E3): dsc1delta (deletion, cell growth assay) PMID:37787768
- meu7 (alpha-amylase 4): meu7delta (deletion, cell growth assay) PMID:37787768
- lam2 (guanyl-nucleotide exchange factor Lam2): lam2delta (deletion, cell growth assay) PMID:37787768
- mkh1 (MEK kinase (MEKK) Mkh1): mkh1delta (deletion, cell growth assay) PMID:37787768
- car2 (ornithine transaminase Car2): car2delta (deletion, cell growth assay) PMID:37787768
- pek1 (MAP kinase kinase Pek1): pek1delta (deletion, cell growth assay) PMID:37787768
- SPOM_SPAP8A3.07C (phospho-2-dehydro-3-deoxyheptonate aldolase): aro3delta (deletion, cell growth assay) PMID:37787768
- SPOM_SPBPB10D8.04C (transporter): ssu1delta (deletion, cell growth assay) PMID:37787768
- cis4 (Golgi zinc importer, CDF family, Cis4): cis4delta (deletion, cell growth assay) PMID:37787768
- tma22 (mitochondrial translation initiation factor): tma22delta (deletion, cell growth assay) PMID:37787768
- rps001 (40S ribosomal protein uS2): rps001delta (deletion, cell growth assay) PMID:37787768
- apm3 (AP-3 adaptor complex subunit Apm3): apm3delta (deletion, cell growth assay) PMID:37787768
- rex1 (3'-5'- exoribonuclease Rex1): rex1delta (deletion, cell growth assay) PMID:37787768
- klp9 (kinesin-6 family microtubule motor protein Klp9): klp9delta (deletion, cell growth assay) PMID:37787768
- spc2 (signal peptidase subunit Spc2): spc2delta (deletion, cell growth assay) PMID:37787768
- ltv1 (ribosome biogenesis protein Ltv1): ltv1delta (deletion, cell growth assay) PMID:37787768
- myp2 (Myo3-like myosin II heavy chain myp2): myp2delta (deletion, cell growth assay) PMID:37787768
- atg43 (mitophagy receptor Atg43): atg43delta (deletion, cell growth assay) PMID:37787768
- mug24 (rrm type RNA-binding protein): mug24delta (deletion, cell growth assay) PMID:37787768
- hac1 (2-hydroxyacyl-CoA lyase Hac1): hac1delta (deletion, cell growth assay) PMID:37787768
- srk1 (MAPK-activated protein kinase Srk1): srk1delta (deletion, cell growth assay) PMID:37787768
- rpl3702 (60S ribosomal protein eL37): rpl3702delta (deletion, cell growth assay) PMID:37787768
- atf1 (Atf-CREB family transcription factor Atf1): atf1delta (deletion, cell growth assay) PMID:37787768
- mrh5 (RNA helicase): mrh5delta (deletion, cell growth assay) PMID:37787768
- hpz2 (zf PARP type zinc finger protein Hpz2): hpz2delta (deletion, cell growth assay) PMID:37787768
- ker1 (DNA-directed RNA polymerase I complex subunit Ker1): ker1delta (deletion, cell growth assay) PMID:37787768
- SPOM_SPAC26A3.11 (mitochondrial omega-amidase): SPAC26A3.11delta (deletion, cell growth assay) PMID:37787768
- swd22 (Set1C-histone-H3K4 methyltransferase complex subunit Swd2): swd22delta (deletion, cell growth assay) PMID:37787768
- csr102 (sec14 cytosolic factor family phosphatidylinositol transporter): csr102delta (deletion, cell growth assay) PMID:37787768
- iec3 (Ino80 complex subunit Iec3): iec3delta (deletion, cell growth assay) PMID:37787768
- rpl3703 (60S ribosomal protein eL37): rpl3703delta (deletion, cell growth assay) PMID:37787768
- ase1 (antiparallel microtubule cross-linking factor Ase1): ase1delta (deletion, cell growth assay) PMID:37787768
- rps1101 (40S ribosomal protein uS17): rps1101delta (deletion, cell growth assay) PMID:37787768
- rdl2 (thiosulfate sulfurtransferase Rdl2): rdl2delta (deletion, cell growth assay) PMID:34984977
- caf1 (CCR4-NOT core DEDD family RNase subunit Caf1): caf1delta (deletion, cell growth assay) PMID:37787768
- rps101 (40S ribosomal protein eS1): rps101delta (deletion, cell growth assay) PMID:37787768
- emc6 (protein Emc6): emc6delta (deletion, cell growth assay) PMID:37787768
- gem1 (ERMES complex GTPase subunit Gem1): gem1delta (deletion, cell growth assay) PMID:37787768
- sim3 (CENP-A chaperone, NASP family, Sim3): sim3delta (deletion, cell growth assay) PMID:37787768
- ght5 (plasma membrane high-affinity glucose/fructose:proton symporter Ght5): ght5delta (deletion, cell growth assay) PMID:37787768
- rpl4301 (60S ribosomal protein eL43): rpl4301delta (deletion, cell growth assay) PMID:37787768
- ies6 (Ino80 complex subunit Les6): ies6delta (deletion, cell growth assay) PMID:37787768
- ptc1 (serine/threonine protein phosphatase PP2C catalytic subunit Ptc1): ptc1delta (deletion, cell growth assay) PMID:37787768
- iec1 (Ino80 complex subunit Iec1): iec1delta (deletion, cell growth assay) PMID:37787768
- SPOM_SPAC27E2.11C (Schizosaccharomyces specific protein): SPAC27E2.11cdelta (deletion, cell growth assay) PMID:37787768
- adh1 (alcohol dehydrogenase Adh1): adh1delta (deletion, cell growth assay) PMID:37787768
- cox5 (cytochrome c oxidase subunit V): cox5delta (deletion, cell growth assay) PMID:37787768
- rpt6 (proteasome regulatory subunit Rpt6): rpt6delta (deletion, cell growth assay) PMID:37787768
- mhf1 (protein mhf1): mhf1delta (deletion, cell growth assay) PMID:37787768
- rcd1 (CCR4-NOT complex subunit Rcd1): rcd1delta (deletion, cell growth assay) PMID:37787768
- fig4 (inositol polyphosphate phosphatase): fig4delta (deletion, cell growth assay) PMID:37787768
- pub1 (HECT-type ubiquitin-protein ligase E3 Pub1): pub1delta (deletion, cell growth assay) PMID:37787768
- pmk1 (MAP kinase Pmk1): pmk1delta (deletion, cell growth assay) PMID:37787768
- sre2 (membrane-tethered transcription factor): sre2delta (deletion, cell growth assay) PMID:37787768
- csx1 (RNA-binding protein Csx1): csx1delta (deletion, cell growth assay) PMID:37787768
- sft1 (SNARE protein Sft1): sft1delta (deletion, cell growth assay) PMID:37787768
- mmb1 (mitochondrial microtubule binder Mmb1): mmb1delta (deletion, cell growth assay) PMID:37787768
- qcr9 (ubiquinol--cytochrome-c reductase subunit 9): qcr9delta (deletion, cell growth assay) PMID:37787768
- SPOM_SPBPB2B2.08 (uncharacterized protein): SPBPB2B2.08delta (deletion, cell growth assay) PMID:37787768
- rps801 (40S ribosomal protein eS8): rps801delta (deletion, cell growth assay) PMID:37787768
- mub1 (MYND-type zinc finger protein Mub1): mub1delta (deletion, cell growth assay) PMID:37787768
- git1 (C2 domain protein Git1): git1delta (deletion, cell growth assay) PMID:37787768
- dsc2 (Dsc E3 ligase complex subunit Dsc2): dsc2delta (deletion, cell growth assay) PMID:37787768
- cox19 (Cu chaperone): cox19delta (deletion, cell growth assay) PMID:37787768
- rsn1 (Ca(2+) transporter Rsn1): rsn1delta (deletion, cell growth assay) PMID:37787768
- cid12 (poly(A) polymerase Cid12): cid12delta (deletion, cell growth assay) PMID:37787768
- pab2 (poly(A)-binding protein Pab2): pab2delta (deletion, cell growth assay) PMID:37787768
- rps502 (40S ribosomal protein uS7): rps502delta (deletion, cell growth assay) PMID:37787768
- ubi1 (ubiquitin-60S ribosomal protein L40 fusion protein): ubi1delta (deletion, cell growth assay) PMID:37787768
- prt1 (transcription factor): prt1delta (deletion, cell growth assay) PMID:37787768
- oga1 (protein stm1): oga1delta (deletion, cell growth assay) PMID:34984977
- rlc1 (myosin II regulatory light chain Rlc1): rlc1delta (deletion, cell growth assay) PMID:37787768
- rpl1801 (60S ribosomal protein L18): rpl1801delta (deletion, cell growth assay) PMID:37787768
- tma20 (RNA-binding protein Tma20): tma20delta (deletion, cell growth assay) PMID:37787768
- SPOM_SPBC56F2.05C (transcription factor): SPBC56F2.05cdelta (deletion, cell growth assay) PMID:37787768
- ctu1 (cytosolic thiouridylase subunit Ctu1): ctu1delta (deletion, cell growth assay) PMID:37787768
- atp2 (F1F0 ATP synthase subunit beta): atp2delta (deletion, cell growth assay) PMID:37787768

Identifier: FYPO:0007938
Parent terms: is a increased sensitivity to chemical during vegetative growth
